Organism: Schizosaccharomyces pombe
Source: Gene Ontology annotations
Aspect: biological process
Evidence codes: IEA electronic annotation

Genes annotated directly (1):
- nfs1 (cysteine desulfurase Nfs1): involved in, IEA

Further genes annotated to more specific terms (1):
- slm3 (tRNA (5-methylaminomethyl-2-thiouridylate)-methyltransferase)

GO term: mitochondrial tRNA thio-modification
The addition a sulfur atom to a nucleotide in a mitochondrial tRNA molecule.
Identifier: GO:0070903
Parent terms: is a tRNA thio-modification; is a mitochondrial tRNA modification
Child terms with annotated genes: mitochondrial tRNA wobble position uridine thiolation (2)
